Organism: Homo sapiens
Source: Harmonizome dataset DISEASES Text-mining Gene-Disease Association Evidence Scores 2025
Set type: disease
Association: gene-disease associations from automated text-mining of biomedical literature
Measurement: association by text-mining

Genes (92):
- EDARADD (EDAR associated via death domain)
- EDAR (ectodysplasin A receptor)
- PAX9 (paired box 9)
- EDA (ectodysplasin A)
- MSX1 (msh homeobox 1)
- WNT10A (Wnt family member 10A)
- AXIN2 (axin 2)
- ANTXR1 (ANTXR cell adhesion molecule 1)
- KDF1 (keratinocyte differentiation factor 1)
- TSPEAR (thrombospondin type laminin G domain and EAR repeats)
- EVC2 (EvC ciliary complex subunit 2)
- IKBKG (inhibitor of nuclear factor kappa B kinase regulatory subunit gamma)
- LRP6 (LDL receptor related protein 6)
- WNT10B (Wnt family member 10B)
- TP63 (tumor protein p63)
- GREM2 (gremlin 2, DAN family BMP antagonist)
- PITX2 (paired like homeodomain 2)
- LTBP2 (latent transforming growth factor beta binding protein 2)
- LTBP3 (latent transforming growth factor beta binding protein 3)
- GJB6 (gap junction protein beta 6)
- KREMEN1 (kringle containing transmembrane protein 1)
- EDA2R (ectodysplasin A2 receptor)
- SMOC2 (SPARC related modular calcium binding 2)
- IRF6 (interferon regulatory factor 6)
- BMP4 (bone morphogenetic protein 4)
- EVC (EvC ciliary complex subunit 1)
- MSX2 (msh homeobox 2)
- DLX3 (distal-less homeobox 3)
- KCTD1 (potassium channel tetramerization domain containing 1)
- BARX1 (BARX homeobox 1)
- DCAF17 (DDB1 and CUL4 associated factor 17)
- ENAM (enamelin)
- PORCN (porcupine O-acyltransferase)
- TBX22 (T-box transcription factor 22)
- KRT85 (keratin 85)
- GMPPA (GDP-mannose pyrophosphorylase A)
- SHH (sonic hedgehog signaling molecule)
- MMP20 (matrix metallopeptidase 20)
- AMELX (amelogenin X-linked)
- LRP5 (LDL receptor related protein 5)
- WDR35 (WD repeat domain 35)
- FGF8 (fibroblast growth factor 8)
- KLK4 (kallikrein related peptidase 4)
- ROGDI (rogdi atypical leucine zipper)
- NECTIN1 (nectin cell adhesion molecule 1)
- DSPP (dentin sialophosphoprotein)
- FGF3 (fibroblast growth factor 3)
- CTNNB1 (catenin beta 1)
- BMP2 (bone morphogenetic protein 2)
- HOXC13 (homeobox C13)
- TRAF6 (TNF receptor associated factor 6)
- RSPO4 (R-spondin 4)
- PRR32 (proline rich 32)
- RUNX2 (RUNX family transcription factor 2)
- KRT83 (keratin 83)
- FURIN (furin, paired basic amino acid cleaving enzyme)
- IFITM5 (interferon induced transmembrane protein 5)
- WNT1 (Wnt family member 1)
- POLR3A (RNA polymerase III subunit A)
- FGF9 (fibroblast growth factor 9)
- SOST (sclerostin)
- FGF10 (fibroblast growth factor 10)
- FGF22 (fibroblast growth factor 22)
- FGF16 (fibroblast growth factor 16)
- FGF6 (fibroblast growth factor 6)
- FGF20 (fibroblast growth factor 20)
- ALPL (alkaline phosphatase, biomineralization associated)
- P3H1 (prolyl 3-hydroxylase 1)
- FGF17 (fibroblast growth factor 17)
- WNT6 (Wnt family member 6)
- FGF18 (fibroblast growth factor 18)
- FGF5 (fibroblast growth factor 5)
- FGFR1 (fibroblast growth factor receptor 1)
- FGF4 (fibroblast growth factor 4)
- CPXCR1 (CPX chromosome region candidate 1)
- DLX1 (distal-less homeobox 1)
- KRT86 (keratin 86)
- PLS3 (plastin 3)
- IFT122 (intraflagellar transport 122)
- SH3BGRL (SH3 domain binding glutamate rich protein like)
- FGF7 (fibroblast growth factor 7)
- FOXC1 (forkhead box C1)
- PIGL (phosphatidylinositol glycan anchor biosynthesis class L)
- ARSH (arylsulfatase family member H)
- PLCD3 (phospholipase C delta 3)
- DKK1 (dickkopf Wnt signaling pathway inhibitor 1)
- IFT43 (intraflagellar transport 43)
- MYT1 (myelin transcription factor 1)
- SLC34A1 (solute carrier family 34 member 1)
- TBX1 (T-box transcription factor 1)
- RECQL4 (RecQ like helicase 4)
- RIPK4 (receptor interacting serine/threonine kinase 4)

Set: Anodontia
